negative regulation of tyrosine phosphorylation of STAT protein (GO:0042532)
Mus musculus, miEAA, GO Annotations indirect mature

microRNAs (57):
mmu-let-7a-5p mmu-let-7b-5p mmu-let-7c-5p mmu-let-7d-5p mmu-let-7e-5p mmu-let-7f-5p mmu-let-7g-5p mmu-let-7i-5p mmu-miR-10a-5p mmu-miR-10b-5p mmu-miR-1195 mmu-miR-1199-5p mmu-miR-128-3p mmu-miR-130a-3p mmu-miR-130b-3p mmu-miR-138-5p mmu-miR-155-3p mmu-miR-155-5p mmu-miR-17-5p mmu-miR-185-5p mmu-miR-1894-5p mmu-miR-1943-5p mmu-miR-1961 mmu-miR-19b-3p mmu-miR-200b-3p
mmu-miR-202-3p mmu-miR-203-3p mmu-miR-208a-5p mmu-miR-223-3p mmu-miR-26a-5p mmu-miR-290a-5p mmu-miR-292a-5p mmu-miR-297a-5p mmu-miR-301a-3p mmu-miR-301b-3p mmu-miR-3072-3p mmu-miR-3082-5p mmu-miR-3089-5p mmu-miR-339-5p mmu-miR-340-5p mmu-miR-344d-3p mmu-miR-344e-3p mmu-miR-3473a mmu-miR-3473c mmu-miR-410-3p mmu-miR-425-5p mmu-miR-466l-3p mmu-miR-467f mmu-miR-483-5p mmu-miR-5135
mmu-miR-665-3p mmu-miR-669m-3p mmu-miR-706 mmu-miR-741-3p mmu-miR-804 mmu-miR-882 mmu-miR-98-5p
